Organism: Homo sapiens
Source: Probes & Drugs

Targets (4):
- CYP1A2 (cytochrome P450 family 1 subfamily A member 2): biochemical pActivity 5.25
- CYP2C19 (cytochrome P450 family 2 subfamily C member 19): biochemical pActivity 4.5
- CYP2C9 (cytochrome P450 family 2 subfamily C member 9): biochemical pActivity 4.55
- PTPN11 (protein tyrosine phosphatase non-receptor type 11): biochemical pActivity 5.35

Compound: PD230892
